Relations of Homo sapiens POLR3A in MSigDB transcription factor motif sets, through Pathway Commons

POLR3A has its expression controlled by MYC; MYCN.